Organism: Caenorhabditis elegans
Source: WormEnrichr library GO Biological Process GeneRIF Predicted zscore
Set type: genes predicted for the term from their co-expression with genes already linked to it

Genes (200):
abi-1, acly-2, acs-13, aka-1, ani-2, apx-1, bath-19, C01F1.6, C06A1.4, C14B1.7, C16A11.3, C16C10.1, C16C8.12, C27D9.1, C27F2.7, C32D5.10, C50B6.3, C50E3.5, C50F2.2, cbd-1, cdc-25.1, cdc-48.1, ced-3, cey-2, cey-3,
cgh-1, chin-1, chl-1, chs-1, clk-2, cpar-1, cpb-3, cpg-1, cpg-2, cye-1, cyp-31A2, D1044.6, dagl-2, daz-1, deps-1, dgtr-1, dna-2, dog-1, duo-1, ect-2, egg-1, egg-2, egg-3, egg-6, elli-1,
F19B10.5, F20G4.2, F26F2.7, F26G1.1, F31F6.1, F31F6.2, F33E11.3, F33G12.3, F41H10.3, F45F2.10, F54D11.3, F54E12.2, F55A11.7, F56C9.6, gfat-1, gfat-2, gla-3, gld-3, gldi-5, glh-2, gln-5, glp-1, gsox-1, gtbp-1, gyg-2,
H04D03.2, H05L14.2, him-1, hpo-40, hrde-1, ima-1, ima-2, inpp-4B, ints-2, K05C4.4, K09D9.12, K09E3.7, K11H3.4, K11H3.8, K12D12.5, kca-1, kin-4, klp-19, let-99, lotr-1, M01F1.8, memi-1, memi-2, memi-3, mex-1,
mex-5, mina-1, mip-1, mip-2, mre-11, mrp-4, msh-6, mut-7, nefr-1, nemp-1, nfx-1, nmy-2, nos-1, nos-3, npp-14, npp-7, npp-9, ntl-2.2, oma-2, oops-1, orc-1, par-3, parp-1, perm-1, pgap-1,
pid-5, plk-3, pold-1, polq-1, ptc-1, puf-10, puf-11, puf-3, puf-5, puf-6, puf-8, pup-2, R04D3.3, R05H10.3, R06C7.2, R07B7.2, R10H10.7, R119.1, rad-54.L, rcor-1, rev-3, rga-3, rme-2, rmh-1, rnp-8,
rrf-3, rskn-1, rtel-1, samp-1, scc-1, sel-5, sep-1, set-14, smc-6, snpc-1.2, spn-4, sqv-1, sqv-5, sumv-1, T07C4.3, T11G6.5, T13F2.6, T19B4.5, T24D1.3, tbc-2, tbc-20, tbcd-1, tdc-1, vha-7, W06B4.1,
wago-1, wago-4, wdr-5.3, wee-1.3, wrn-1, xnd-1, xpf-1, Y41D4B.4, Y43E12A.3, Y48G1BL.5, Y53C12A.11, Y56A3A.16, Y57A10A.31, Y59A8B.21, Y65A5A.2, zif-1, zim-3, zipt-7.1, ZK809.5, ZK973.1, ztf-1, ztf-20, zwl-1, zyg-11, zyg-9

Gene list: negative regulation of programmed cell death (GO:0043069)
